Swi5-Sfr1 complex
Candida albicans SC5314, Gene Ontology annotations

A conserved DNA recombinase mediator complex that contains two Swi5 monomers and one Sfr1 monomer in Schizosaccharomyces, or orthologs thereof (e.g. Sae3p and Mei5p in Saccharomyces).

Identifier: GO:0032798
Synonyms: Sae3-Mei5 complex
Parent terms: is a DNA recombinase mediator complex; is a nuclear protein-containing complex; part of nuclear chromosome; part of chromatin
Aspect: cellular component
Evidence codes: IBA biological aspect of ancestor

Genes annotated directly (1):
- CAALFM_C107980CA (uncharacterized protein): part of, IBA
